# generation of catalytic spliceosome for first transesterification step

Organism: Xenopus laevis
Source: Gene Ontology annotations
Aspect: biological process
Evidence codes: IEA electronic annotation

Formation of a catalytic spliceosome complex ready to perform the first splicing reaction. This occurs by an ATP-dependent conformational change of the pre-catalytic spliceosome.

Genes annotated directly (1):
- yju2.L (YJU2 splicing factor homolog L homeolog): acts upstream of or within, IEA

Identifier: GO:0000349
Synonyms: formation of catalytic spliceosome for first transesterification step
Parent terms: is a protein-RNA complex assembly; part of spliceosomal conformational changes to generate catalytic conformation
